Organism: Homo sapiens
Source: Harmonizome dataset DISEASES Text-mining Gene-Disease Association Evidence Scores
Set type: disease
Association: gene-disease associations from automated text-mining of biomedical literature
Measurement: association by text-mining

Genes (52):
ALDH5A1, ABAT, AKR7A2, ALDH6A1, ALDH1B1, ALDH9A1, GABBR1, GAD2, GAD1, D2HGDH, CSAD, ALDH3A2, ALDH4A1, ATP2B3, PNPO, ALDH2, ALDH1A1, ALDH7A1, ATP2B2, ADSL, SPR, DCDC2, CNDP1, ANKK1, HMGCL,
KIAA0319, CRAT, ALDH3A1, ADH5, MCPH1, CHRM2, GCDH, DTNBP1, PHGDH, ASPA, OGDH, SLC6A1, TH, A1BG, LATS1, SLC2A1, PC, DECR1, ACO2, SKP1, GPX5, GPX4, GPX1, ELANE, DDC,
CAT, SCN2A

Gene set: succinic semialdehyde dehydrogenase deficiency
A gamma-amino butyric acid metabolism disorder that is characterized by a deficiency of succinic semialdehyde dehydrogenase resulting in elevated levels of gamma-hydroxybutyric acid. (Human Disease Ontology, DOID_0060175)
